microRNA set: osteoclast fusion
Species: Homo sapiens
Database: miEAA, miRPathDB GO Biological process mature

microRNAs (1):
- hsa-miR-155-5p
